# regulation of bone resorption

Organism: Xenopus tropicalis
Source: Gene Ontology annotations
Aspect: biological process
Evidence codes: IBA biological aspect of ancestor

Any process that modulates the frequency, rate or extent of bone tissue loss (resorption).

Genes annotated directly (1):
- siglec15l (sialic acid binding Ig like lectin 15 like): involved in, IBA

Further genes annotated to more specific terms (5):
def8, gpr137b, inpp5d, tmem64, tnfrsf11a

Identifier: GO:0045124
Parent terms: is a regulation of bone remodeling
Regulates: regulates bone resorption
Child terms with annotated genes: negative regulation of bone resorption (2); positive regulation of bone resorption (3)
